# TRAPP complex

Organism: Dictyostelium discoideum
Source: Gene Ontology annotations
Aspect: cellular component
Evidence codes: IBA biological aspect of ancestor; IEA electronic annotation

A large complex that acts as a tethering factor involved in transporting vesicles from the ER through the Golgi to the plasma membrane. A TRAPP (transport protein particle) complex has a core set of proteins which are joined by specific subunits depending on the cellular component where a given TRAPP complex is active.

Genes annotated directly (7):
- DDB_G0273467 (hypothetical protein): part of, IEA
- DDB_G0273579 (hypothetical protein): part of, IEA
- DDB_G0278643 (hypothetical protein): part of, IEA
- DDB_G0281351 (hypothetical protein): part of, IBA
- DDB_G0281693 (hypothetical protein): part of, IBA
- trappc3 (trafficking protein particle complex subunit 3): part of, IEA; IBA
- trappc4 (trafficking protein particle complex subunit 4): part of, IEA; IBA

Further genes annotated to more specific terms (7):
DDB_G0269062, DDB_G0274803, DDB_G0292682, trappc10-1, trappc10-2, trappc2, trappc2l

Identifier: GO:0030008
Synonyms: transport protein particle; transport protein particle complex
Parent terms: is a vesicle tethering complex; is a intracellular protein-containing complex
Child terms with annotated genes: TRAPPI protein complex (1); TRAPPII protein complex (8); TRAPPIII protein complex (5)
